Organism: Mus musculus
Source: miEAA, GO Annotations indirect mature

microRNAs (1):
- mmu-miR-181a-5p

microRNA set: antigen processing and presentation of polysaccharide antigen via MHC class II (GO:0002505)
